Gene list: down HS+LS 10min LPS vs ctrl RAW264.7 macrophage (Mouse) [20222745]
Species: Mus musculus
Database: Enrichr library SILAC Phosphoproteomics
Study: PMID:20222745
Set type: proteins whose phosphorylation changes after a perturbation
Resource: http://amp.pharm.mssm.edu/lib/keacommandline.jsp

Genes (56):
- 1810009N02Rik (RIKEN cDNA 1810009N02 gene)
- Septin2
- Aak1 (AP2 associated kinase 1)
- Arhgef7 (Rho guanine nucleotide exchange factor)
- Atxn2l (ataxin 2-like)
- Bmp2k (BMP2 inducible kinase)
- Camk2d (calcium/calmodulin-dependent protein kinase II, delta)
- Ccnc (cyclin C)
- Ccne1 (cyclin E1)
- CDC2
- Cdk12 (cyclin dependent kinase 12)
- Cdk16 (cyclin dependent kinase 16)
- Cdk2 (cyclin dependent kinase 2)
- Cfl1 (cofilin 1, non-muscle)
- Clta (clathrin light chain A)
- Cltc (clathrin heavy chain)
- Csnk2b (casein kinase 2, beta polypeptide)
- Dck (deoxycytidine kinase)
- Dync1li1 (dynein cytoplasmic 1 light intermediate chain 1)
- Edc4 (enhancer of mRNA decapping 4)
- G3bp1 (G3BP stress granule assembly factor 1)
- Gnl3 (guanine nucleotide binding protein nucleolar 3)
- Hdac1 (histone deacetylase 1)
- Hnrnpc (heterogeneous nuclear ribonucleoprotein C)
- Hnrnph2 (heterogeneous nuclear ribonucleoprotein H2)
- Hsp90aa1 (heat shock protein 90, alpha (cytosolic), class A member 1)
- Hsp90ab1 (heat shock protein 90 alpha (cytosolic), class B member 1)
- Ikbke (inhibitor of kappaB kinase epsilon)
- Map3k2 (mitogen-activated protein kinase kinase kinase 2)
- Mybbp1a (MYB binding protein (P160) 1a)
- Pak4 (p21 (RAC1) activated kinase 4)
- Pelp1 (proline, glutamic acid and leucine rich protein 1)
- Pik3c3 (phosphatidylinositol 3-kinase catalytic subunit type 3)
- Pla2g4a (phospholipase A2, group IVA (cytosolic, calcium-dependent))
- Prkab1 (protein kinase, AMP-activated, beta 1 non-catalytic subunit)
- Pum2 (pumilio RNA-binding family member 2)
- Raly (hnRNP-associated with lethal yellow)
- Ripk2 (receptor (TNFRSF)-interacting serine-threonine kinase 2)
- Rpl14 (ribosomal protein L14)
- Rpl18 (ribosomal protein L18)
- Rplp1 (ribosomal protein lateral stalk subunit P1)
- Rplp2 (ribosomal protein lateral stalk subunit P2)
- Rps3 (ribosomal protein S3)
- Rrm2 (ribonucleotide reductase M2)
- Scamp3 (secretory carrier membrane protein 3)
- Slk (STE20-like kinase)
- Smn1 (survival motor neuron 1)
- Snrnp70 (small nuclear ribonucleoprotein 70 (U1))
- Sqstm1 (sequestosome 1)
- Srrm2 (serine/arginine repetitive matrix 2)
- Strip1 (striatin interacting protein 1)
- Stub1 (STIP1 homology and U-Box containing protein 1)
- Tcp1 (t-complex protein 1)
- Tlk1 (tousled-like kinase 1)
- Vamp4 (vesicle-associated membrane protein 4)
- Whr1 (winged helix repair factor 1)
